# larval ventral VUM motor neuron

Organism: Drosophila melanogaster
Source: Alliance of Genome Resources curated wild-type expression

Larval neuromodulatory motor neuron that develops from a VUM precursor and innervates the ventral oblique and longitudinal muscles.

Genes expressed here (1):
- exex (extra-extra): (third instar larval stage, in situ reporter) PMID:27168166

Identifier: FBbt:00110297
Synonyms: MNSNb/d-II; ventral MN-VUM; VUM-v
Parent terms: is a larval internal muscle motor neuron; is a larval VUM motor neuron
